oxidoreductase activity, acting on paired donors, with incorporation or reduction of molecular oxygen, reduced flavin or flavoprotein as one donor, and incorporation of one atom of oxygen
Pseudomonas aeruginosa PAO1, Gene Ontology annotations

Catalysis of an oxidation-reduction (redox) reaction in which hydrogen or electrons are transferred from reduced flavin or flavoprotein and one other donor, and one atom of oxygen is incorporated into one donor.

Identifier: GO:0016712
Parent terms: is a monooxygenase activity; is a oxidoreductase activity, acting on paired donors, with incorporation or reduction of molecular oxygen
Child terms with annotated genes: heme oxygenase (decyclizing) activity (2); alkanesulfonate monooxygenase activity (6); 4-hydroxyphenylacetate 3-monooxygenase activity (1)
Aspect: molecular function
Evidence codes: IBA biological aspect of ancestor; IEA electronic annotation

Genes annotated directly (1):
- hpaA (4-hydroxyphenylacetate 3-monooxygenase large subunit): enables, IEA

Genes annotated directly: enables, IBA (4):
PA2324, PA2325, PA2346, PA2347

Further genes annotated to more specific terms (8):
bphO, msuD, PA2090, PA2598, PA2600, PA3444, PA3954, pigA
